# Antigen-presenting cells (APC), Skin

Organism: Homo sapiens
Source: singleCellBase
Tissue: Skin

Markers, PMID 31425970 (10):
HLA-DRB1 MMP12 CD74 HLA-DQA1 HLA-DPA1 HLA-DRA VIM HLA-DPB1 HLA-DQB1 CCL17

Papers: Single-cell RNA sequencing reveals cell type-specific HPV expression in hyperplastic skin lesions
